# Dementia

Organism: Homo sapiens
Source: Comparative Toxicogenomics Database

Marker or mechanism genes (8):
- APP (amyloid beta precursor protein): PMID 22300406
- CP (ceruloplasmin): PMID 12572680
- DNMT1 (DNA methyltransferase 1): PMID 21532572
- GRN (granulin precursor): PMID 17436289, 18543312
- MAPT (microtubule associated protein tau): PMID 11889249, 22300406
- SLC6A3 (solute carrier family 6 member 3): PMID 18579413
- SLC9A8 (solute carrier family 9 member A8): PMID 19234771
- TREM2 (triggering receptor expressed on myeloid cells 2): PMID 18546367

Identifier: MESH:D003704
